Organism: Canis lupus familiaris
Source: Gene Ontology annotations
Aspect: molecular function
Evidence codes: IBA biological aspect of ancestor; IEA electronic annotation

Genes annotated directly (1):
- SLC28A3 (solute carrier family 28 member 3): enables, IBA; IEA

GO term: purine-specific nucleoside:sodium symporter activity
Enables the transfer of a solute or solutes from one side of a membrane to the other according to the reaction: purine(out) + Na+(out) = nucleoside(in) + Na+(in).
Identifier: GO:0015390
Parent terms: is a solute:sodium symporter activity
